Organism: Canis lupus familiaris
Source: Gene Ontology annotations
Aspect: molecular function
Evidence codes: IEA electronic annotation

Genes annotated directly (1):
- IDS (iduronate 2-sulfatase): enables, IEA

GO term: iduronate-2-sulfatase activity
Catalysis of the hydrolysis of the 2-sulfate groups of the L-iduronate 2-sulfate units of dermatan sulfate, heparan sulfate and heparin.
Identifier: GO:0004423
Synonyms: iduronate-2-sulphatase activity
Parent terms: is a sulfuric ester hydrolase activity
